Organism: Rattus norvegicus
Source: Alliance of Genome Resources disease annotations
Evidence codes: IEA electronic annotation

Associated genes (1):
- Tnfrsf9 (TNF receptor superfamily member 9): implicated via orthology, IEA based on TNFRSF9 (Hsa)

Disease: immunodeficiency 109
A primary immunodeficiency disease that is characterized by onset of recurrent sinopulmonary infections in childhood and that has material basis in homozygous mutation in the TNFRSF9 gene on chromosome 1p36.
Identifier: DOID:0061078
Synonyms: IMD109; immunodeficiency-109 with EBV-induced lymphoproliferation; immunodeficiency-109 with Epstein-Barr virus (EBV)-induced lymphoproliferation; immunodeficiency 109 with lymphoproliferation
Parent terms: is a autosomal recessive disease; is a primary immunodeficiency disease
